Disease: Charcot-Marie-Tooth disease X-linked recessive 5
Species: Mus musculus
Database: Alliance of Genome Resources disease annotations
Description: A Charcot-Marie-Tooth disease X-linked that has material basis in loss-of-function mutation in the PRPS1 gene on chromosome Xq22.
Identifier: DOID:0110210
Synonyms: CMT5X; CMTX5; Familial opticoacoustic nerve degeneration and polyneuropathy; Optic atrophy, hearing loss, and peripheral neuropathy, autosomal recessive; Optic atrophy, neural deafness, and distal neurogenic amyotrophy; Optic atrophy, polyneuropathy, and deafness
Parent terms: is a Charcot-Marie-Tooth disease type X; is a cortical deafness; is a X-linked recessive disease; is a Hereditary Optic Atrophies; is a atrophic muscular disease
Evidence codes: IEA electronic annotation

Associated genes (5):
- Prps1 (phosphoribosyl pyrophosphate synthetase 1): implicated via orthology, IEA based on PRPS1 (Hsa), prps1a (Dre)
- Prps1l1 (phosphoribosyl pyrophosphate synthetase 1-like 1): implicated via orthology, IEA based on prps1a (Dre)
- Prps1l3 (phosphoribosyl pyrophosphate synthetase 1-like 3): implicated via orthology, IEA based on PRPS1 (Hsa), prps1a (Dre)
- Prpsap1 (phosphoribosyl pyrophosphate synthetase-associated protein 1): implicated via orthology, IEA based on PRS1 (Sce)
- Prpsap2 (phosphoribosyl pyrophosphate synthetase-associated protein 2): implicated via orthology, IEA based on PRS1 (Sce)
